# BL1012 (ZHX1)

Organism: Homo sapiens
Source: Harmonizome dataset NURSA Protein Complexes
Set type: protein complex
Association: protein-protein complex associations by identification of protein in complex recovered using IP-MS
Measurement: protein complex by immuno-precipitation followed by mass spectrometry

Genes (220):
ACTG1, ACTL6A, ACTN4, AGAP1, ALDOA, AMPD2, ANXA1, ANXA2, ANXA3, ARHGAP9, ARHGEF2, AZU1, BAZ1B, C11orf21, CALM2, CALML3, CALML5, CAPG, CCAR2, CCT3, CDC5L, CDR2, CEACAM16, CEP170, CHAF1B,
CHD4, CLASP1, CLTC, CNOT1, CNOT2, CPZ, CSF2RB, CSTA, CTNNA2, CUL5, DCD, DDIT4, DDX17, DDX18, DDX21, DDX3X, DDX42, DDX5, DOCK7, DSP, EEF1A1, EEF1B2P3, EEF1D, EEF1G, EIF4A3,
ELANE, EMSY, ENO1, EPRS1, ETS2, EXOSC10, EXOSC6, EXOSC9, FAM117B, FAM89A, FLG2, FLNA, FLNB, FNBP4, GAPDH, GATAD2A, GATAD2B, GTF2I, H1-2, H2AC25, H2AZ2, H2BC21, H4C4, HCFC1, HDAC2,
HNRNPA1, HNRNPA2B1, HNRNPA3, HNRNPC, HNRNPM, HNRNPR, HNRNPU, HNRNPUL2, HSP90AA1, HSP90AB1, HSPA1B, HSPA1L, HSPA4, HSPA5, HSPA6, HSPA8, HSPA9, HSPB1, HSPD1, IFI35, IL33, ILF3, IVL, JUP, KATNAL2,
KLHL31, LDHA, LGALS7B, LMNA, LTV1, LUC7L2, LYZ, MAD1L1, MAP2K2, MATR3, MEN1, MICALL2, MIER1, MKI67, MTA1, MTA2, MTA3, MYH11, MYH9, NCOR1, NDRG1, NDRG3, NELFA, NEMF, NOL10,
NOP58, NUCLEOLIN, NUMA1, NUP153, NXF1, OR11H12, PA2G4, PAXIP1, PCBP1, PCBP2, PCBP3, PKP1, PLOD3, POLDIP3, PPP1R12A, PRMT5, PRPF19, PRPF3, RACGAP1, RANBP2, RANGAP1, RBL2, RCN1, RDH14, RFC1,
RFC2, RFC3, RFC4, RFC5, RIF1, RIN1, RPL11, RPL13, RPL23AP5, RPL24, RPL29, RPL31, RPL5, RPL7, RPLP2, RPS3, RPS3A, RRM2, RRN3, RRP1B, S100A11, S100A7, S100A8, S100A9, SCAF4,
SCAF8, SERPINB3, SF3B2, SFPQ, SMARCA5, SMARCC2, SMARCD2, SMC1A, SMC3, SPATA31A7, SPATS2, SPDYE1, SPTAN1, SPTBN1, SSRP1, ST7, SUPT6H, TAF9, TANC1, TCOF1, TERF2IP, THRAP3, THSD7A, TMPO, TNRC6B,
TOP1, TOP2A, TPH1, TPM3, TPR, TUBA1C, TUBA4A, TUBB, TUBB3, TUBB4B, TYMP, UBA52, UBAP2L, UBTF, VIM, YBX1, ZC3HAV1, ZHX1, ZHX2, ZHX3
